Compound: BUSULFAN
Species: Homo sapiens
Database: DGIdb

Targets (19):
- ABCC3 (ATP binding cassette subfamily C member 3): PharmGKB
- ABL1 (ABL proto-oncogene 1, non-receptor tyrosine kinase): FDA, PharmGKB
- ADK (adenosine kinase): NCI
- BCR (BCR activator of RhoGEF and GTPase): FDA, PharmGKB
- CYP1A2 (cytochrome P450 family 1 subfamily A member 2): DTC
- CYP2B6 (cytochrome P450 family 2 subfamily B member 6): PharmGKB
- CYP2C19 (cytochrome P450 family 2 subfamily C member 19): DTC
- CYP2C9 (cytochrome P450 family 2 subfamily C member 9): DTC, PharmGKB
- CYP2D6 (cytochrome P450 family 2 subfamily D member 6 (gene/pseudogene)): DTC
- CYP3A4 (cytochrome P450 family 3 subfamily A member 4): DTC
- G6PD (glucose-6-phosphate dehydrogenase): NCI
- GALC (galactosylceramidase): NCI
- GSTA1 (glutathione S-transferase alpha 1): PharmGKB
- GSTM1 (glutathione S-transferase mu 1): PharmGKB
- GSTP1 (glutathione S-transferase pi 1): NCI, PharmGKB
- ITGAL (integrin subunit alpha L): NCI
- MTHFR (methylenetetrahydrofolate reductase): PharmGKB
- SHBG (sex hormone binding globulin): NCI
- THPO (thrombopoietin): NCI
